negative regulation of guanyl-nucleotide exchange factor activity
Homo sapiens, Gene Ontology annotations

Any process that stops, prevents or reduces the frequency, rate or extent of guanyl-nucleotide exchange factor activity.

Identifier: GO:1905098
Synonyms: down regulation of GDP-dissociation stimulator activity; down regulation of GDS; down regulation of GEF; down regulation of guanyl-nucleotide exchange factor activity; down regulation of guanyl-nucleotide release factor activity; down regulation of guanyl-nucleotide releasing factor
Parent terms: is a regulation of GTPase activity; is a negative regulation of molecular function; is a positive regulation of binding
Child terms with annotated genes: negative regulation of Rho guanyl-nucleotide exchange factor activity (2)
Aspect: biological process
Evidence codes: IDA direct assay

Genes annotated directly (1):
- GPSM1 (G protein signaling modulator 1): involved in, IDA PMID:11024022

Further genes annotated to more specific terms (2):
RIPOR1 RIPOR2
